basal ventral medial thalamic nucleus
Mus musculus, Alliance of Genome Resources curated wild-type expression

Identifier: EMAPA:35165
Parent terms: is a thalamic nucleus; part of medial thalamic group
Aspect: anatomical structure

Genes expressed here (5):
- Adcy1 (adenylate cyclase 1): (TS28, RNA in situ) PMID:15844169
- Adcy8 (adenylate cyclase 8): (TS27, RNA in situ) PMID:15844169; (TS28, RNA in situ) PMID:15844169
- Auts2 (autism susceptibility candidate 2): (TS28, RNA in situ) PMID:19948250
- Ntn4 (netrin 4): (TS28, RNA in situ) PMID:21216843
- Reln (reelin): (TS28, RNA in situ) PMID:9182958
